PHC2 (Homo sapiens): relations recorded in curated interaction databases

PHC2 interacts with ADGRG2 (HPRD) [PMID 12167701]; AEN (IntAct/BioGRID) [PMID 25416956]; AFG3L2 (IntAct/BioGRID/HPRD) [PMID 16169070]; AGRN (BioGRID) [PMID 29872149]; AIRIM (IntAct/BioGRID) [PMID 25416956]; AP1M1 (IntAct/BioGRID) [PMID 25416956]; BCAR1 (BioGRID) [PMID 33001583]; BCOR (BioGRID) [PMID 24981860]; BCORL1 (BioGRID) [PMID 24981860]; BMI1 (IntAct/BioGRID/HPRD) [PMID 9121482, 12167701, 16751658, 19636380, 20601937, 22325352 and 8 more]; BRD3 (BioGRID) [PMID 30554943]; BRD4 (BioGRID) [PMID 30554943, 32416067]; BSDC1 (IntAct/BioGRID/HPRD) [PMID 16169070]; BYSL (IntAct/BioGRID) [PMID 21516116, 25416956]; CARD9 (IntAct/BioGRID) [PMID 25416956]; CBX1 (IntAct/BioGRID) [PMID 26496610]; CBX2 (IntAct/BioGRID) [PMID 21282530, 22325352, 24981860, 27705803, 31093962]; CBX4 (IntAct/BioGRID/HPRD) [PMID 12167701, 21282530, 22325352, 24981860, 26496610, 27705803]; CBX6 (IntAct/BioGRID) [PMID 21282530, 22325352, 24981860, 27705803, 33961781]; CBX7 (IntAct/BioGRID) [PMID 19636380, 21282530, 24981860, 26186194, 27705803, 28514442 and 1 more]; CBX8 (IntAct/BioGRID) [PMID 17332741, 19636380, 21282530, 22325352, 24981860, 25416956 and 2 more]; CENPA (BioGRID) [PMID 34079125]; CFTR (IntAct) [PMID 36012204]; COL26A1 (IntAct) [PMID 32814053]; CPVL (IntAct/BioGRID) [PMID 27705803].
PHC2 interacts with CRK (IntAct/BioGRID) [PMID 25814554]; CRKL (BioGRID) [PMID 21988832]; CSNK2A1 (DIP) [PMID 20543829]; CSNK2B (DIP/BioGRID) [PMID 20543829, 21988832]; DCAF7 (DIP) [PMID 20543829]; DNMT1 (IntAct/BioGRID) [PMID 21653829]; DRG1 (IntAct/BioGRID) [PMID 21516116, 25416956]; EED (BioGRID) [PMID 24457600]; ENKD1 (IntAct/BioGRID) [PMID 21516116, 25416956]; ESR1 (IntAct/BioGRID) [PMID 31527615]; FAM124A (IntAct/BioGRID) [PMID 25416956]; FAM13C (IntAct/BioGRID) [PMID 25416956]; FAM161A (IntAct/BioGRID) [PMID 25416956]; FAM74A1 (IntAct/BioGRID) [PMID 25416956]; FAM74A4 (IntAct/BioGRID) [PMID 25416956]; FAM74A6 (IntAct) [PMID 25416956]; FBLN5 (BioGRID) [PMID 33961781]; FBRS (BioGRID) [PMID 24981860]; FHL3 (IntAct/BioGRID/HPRD) [PMID 16189514]; FLT3 (IntAct/BioGRID) [PMID 35384245]; FOSB (BioGRID) [PMID 32296183]; FXR1 (IntAct/BioGRID) [PMID 21653829]; FXR2 (IntAct/BioGRID) [PMID 21653829]; GFI1B (IntAct/BioGRID/HPRD) [PMID 16713569]; GRB2 (BioGRID) [PMID 21988832].
PHC2 interacts with H2AC4 (BioGRID) [PMID 27248496]; H2AC8 (BioGRID) [PMID 27248496]; H2BC10 (IntAct/BioGRID) [PMID 25281560, 34079125]; H2BC21 (BioGRID) [PMID 35271311]; H2BC4 (IntAct/BioGRID) [PMID 25281560, 34079125]; H2BC6 (IntAct/BioGRID) [PMID 25281560, 34079125]; H2BC7 (IntAct/BioGRID) [PMID 25281560, 34079125]; H2BC8 (IntAct/BioGRID) [PMID 25281560, 34079125]; H3-4 (BioGRID) [PMID 20850016]; H4C1 (BioGRID) [PMID 30804502]; H4C11 (BioGRID) [PMID 30804502]; H4C12 (BioGRID) [PMID 30804502]; H4C13 (BioGRID) [PMID 30804502]; H4C14 (BioGRID) [PMID 30804502]; H4C15 (BioGRID) [PMID 30804502]; H4C16 (BioGRID) [PMID 30804502]; H4C2 (BioGRID) [PMID 30804502]; H4C3 (BioGRID) [PMID 30804502]; H4C4 (BioGRID) [PMID 30804502]; H4C5 (BioGRID) [PMID 30804502]; H4C6 (BioGRID) [PMID 30804502]; H4C8 (BioGRID) [PMID 30804502]; H4C9 (BioGRID) [PMID 30804502]; HDAC2 (BioGRID) [PMID 22325352]; HDAC7 (BioGRID) [PMID 32296183].
PHC2 interacts with HDLBP (BioGRID) [PMID 36244648]; HECW2 (BioGRID) [PMID 24163370]; HSPA1A (DIP/HPRD) [PMID 12167701, 20543829]; HSPA1B (DIP/HPRD) [PMID 12167701, 20543829]; HSPA5 (DIP) [PMID 20543829]; IGF2BP1 (DIP) [PMID 20543829]; KAT5 (IntAct/BioGRID) [PMID 25416956]; KBTBD7 (IntAct/BioGRID) [PMID 21516116, 25416956]; KCTD17 (BioGRID) [PMID 33961781]; KDM1A (IntAct/BioGRID) [PMID 23455924]; KDM2B (BioGRID) [PMID 24981860]; KIFC3 (IntAct/BioGRID) [PMID 25416956]; KLF11 (IntAct) [PMID 32814053]; KLHDC7B (BioGRID) [PMID 32296183]; KMO (BioGRID) [PMID 33961781]; KRT31 (BioGRID) [PMID 32296183]; L3MBTL3 (IntAct/BioGRID) [PMID 21516116, 25416956]; LMO1 (IntAct/BioGRID) [PMID 21516116, 25416956]; LMO2 (IntAct/BioGRID) [PMID 21516116, 25416956]; LMO3 (IntAct/BioGRID/HPRD) [PMID 16189514]; MAB21L3 (IntAct/BioGRID) [PMID 25416956]; MAGEB6 (IntAct/BioGRID) [PMID 25416956]; MAPK14 (BioGRID) [PMID 21675959]; MAPK6 (IntAct/BioGRID) [PMID 21900206]; MAPKAPK2 (BioGRID/HPRD) [PMID 15094067, 21675959].
PHC2 interacts with MAPKAPK3 (BIND/BioGRID) [PMID 15563468]; MCM2 (IntAct/BioGRID/HPRD) [PMID 16169070]; MCRS1 (IntAct/BioGRID/HPRD) [PMID 16189514]; MFAP1 (IntAct/BioGRID) [PMID 25416956]; MLLT6 (BioGRID) [PMID 32296183]; MORF4L2 (IntAct/BioGRID) [PMID 25416956]; MOV10 (DIP) [PMID 20543829]; MYC (BioGRID) [PMID 36424410]; NCK1 (BioGRID) [PMID 21988832]; NEK4 (IntAct/BioGRID) [PMID 25798074]; PCGF1 (BioGRID) [PMID 24981860, 26687479]; PCGF2 (IntAct/DIP/BioGRID) [PMID 19636380, 20543829, 20601937, 22325352, 24981860, 25416956 and 4 more]; PCGF3 (IntAct/BioGRID) [PMID 24981860, 25416956]; PCGF5 (IntAct/BioGRID) [PMID 24981860, 25416956]; PCGF6 (DIP/BioGRID) [PMID 20543829, 24981860]; PHC1 (IntAct/BioGRID/HPRD) [PMID 9121482, 12167701, 15563468, 16189514, 22325352, 24981860 and 2 more]; PHC3 (BioGRID) [PMID 22325352, 24981860]; PKHD1L1 (DIP) [PMID 20543829]; PLAGL2 (BioGRID) [PMID 32296183]; PLEKHA4 (BioGRID) [PMID 31091453]; PLK1 (IntAct/BioGRID) [PMID 21988832]; POLR2L (IntAct/BioGRID) [PMID 25416956]; PPP1R16B (IntAct/BioGRID) [PMID 25416956, 31515488]; PRKAA1 (IntAct/BioGRID) [PMID 25416956]; PRPF3 (IntAct/BioGRID) [PMID 25910212].
PHC2 interacts with PRPF31 (IntAct/BioGRID) [PMID 25416956, 25910212]; RAF1 (BioGRID) [PMID 36244648]; RBM39 (IntAct/BioGRID) [PMID 25416956]; RING1 (IntAct/DIP/BioGRID/HPRD) [PMID 12167701, 15386022, 20543829, 22325352, 24981860, 27705803]; RNASEL (HPRD) [PMID 12167701]; RNF2 (IntAct/DIP/BioGRID/HPRD) [PMID 12167701, 15563468, 20543829, 22325352, 24457600, 24981860 and 3 more]; RPL4 (BioGRID) [PMID 33961781]; RPL7 (IntAct/BioGRID/HPRD) [PMID 16169070, 28514442, 33961781]; RWDD2B (IntAct/BioGRID) [PMID 25416956]; RYBP (BioGRID) [PMID 24981860]; SCMH1 (IntAct/BioGRID/HPRD) [PMID 12167701, 16169070, 22325352, 24981860]; SCML1 (IntAct/BioGRID) [PMID 22325352, 27705803]; SCML2 (BioGRID) [PMID 22325352]; SDCBP (IntAct/BioGRID) [PMID 25416956]; SFMBT1 (IntAct/BioGRID/HPRD) [PMID 16189514, 25416956]; SFTPC (IntAct/BioGRID) [PMID 28514442, 33961781]; SIAH1 (IntAct/BioGRID) [PMID 20471960, 21516116, 21988832, 25416956]; SMAD3 (IntAct/BioGRID) [PMID 25416956, 25910212]; SMARCA5 (HPRD) [PMID 12167701]; SORT1 (IntAct/BioGRID) [PMID 26496610]; SOX2 (IntAct/BioGRID) [PMID 23667531]; SP1 (IntAct) [PMID 10976766]; SPATC1L (IntAct/BioGRID) [PMID 25416956]; SSX2IP (IntAct/BioGRID) [PMID 25416956]; SUV39H1 (BioGRID) [PMID 36129980].
PHC2 interacts with SYNCRIP (IntAct/BioGRID) [PMID 26496610]; SYT16 (IntAct/BioGRID) [PMID 25416956]; TAB1 (IntAct/BioGRID) [PMID 21900206]; TBX5 (BioGRID) [PMID 35182466]; THAP7 (IntAct/BioGRID) [PMID 25416956]; TMEM70 (IntAct/HPRD) [PMID 16169070]; TOP3B (BioGRID) [PMID 35748872]; TRIM41 (IntAct/BioGRID) [PMID 25416956]; TRIM55 (IntAct/BioGRID) [PMID 31391242]; TRIM63 (IntAct/BioGRID) [PMID 31391242]; TUBA1C (IntAct/BioGRID) [PMID 27705803]; YAF2 (BioGRID) [PMID 24981860]; ZBTB24 (IntAct/BioGRID) [PMID 25416956]; ZGPAT (IntAct/BioGRID) [PMID 25416956]; ZMAT2 (IntAct/BioGRID) [PMID 25416956]; ZNF417 (IntAct/BioGRID) [PMID 25416956]; ZNF691 (BioGRID) [PMID 33961781]; ZRANB1 (BioGRID) [PMID 35944360].
PHC2 is in a complex with BMI1 (IntAct/CORUM) [PMID 9121482, 12167701, 14681455, 15386022, 22325352, 26711500 and 7 more]; CBX2 (IntAct/CORUM) [PMID 12167701, 14681455, 22325352, 28087428, 34009336, 34680880]; CBX4 (IntAct/CORUM) [PMID 12167701, 14681455, 22325352, 26711500, 28087428, 34009336 and 1 more]; CBX6 (IntAct) [PMID 14681455, 26711500, 28087428, 29089522, 33202645, 34009336 and 1 more]; CBX7 (IntAct) [PMID 14681455, 20696397, 28087428, 33202645, 34009336, 34659360 and 1 more]; CBX8 (IntAct/CORUM) [PMID 12167701, 14681455, 28087428, 33202645, 34009336, 34592789 and 1 more]; HSPA1A (CORUM) [PMID 12167701]; PCGF2 (IntAct) [PMID 14681455, 20696397, 22325352, 26711500, 28087428, 29089522 and 5 more]; PHC1 (CORUM) [PMID 9121482, 12167701]; PHC3 (CORUM) [PMID 12167701]; RING1 (IntAct/CORUM) [PMID 12167701, 14681455, 15386022, 22325352, 26711500, 28087428 and 6 more]; RNF2 (IntAct/CORUM) [PMID 12167701, 14681455, 15386022, 20696397, 22325352, 26711500 and 7 more]; SCMH1 (CORUM) [PMID 12167701]; SMARCA5 (CORUM) [PMID 12167701]; YY1 (CORUM) [PMID 12167701].